Organism: Candida parapsilosis CDC317
Source: Gene Ontology annotations
Aspect: biological process
Evidence codes: IEA electronic annotation

Genes annotated directly: acts upstream of or within, IEA (4):
UBC4, SDS22, CDC5, CDC28

Further genes annotated to more specific terms (2):
- GLC7 (type 1 serine/threonine-protein phosphatase catalytic subunit)
- RTS1 (protein phosphatase 2A regulatory subunit)

GO term: positive regulation of mitotic metaphase/anaphase transition
Any process that activates or increases the frequency, rate or extent of the cell cycle process in which a cell progresses from metaphase to anaphase during mitosis, triggered by the activation of the anaphase promoting complex by Cdc20/Sleepy homolog which results in the degradation of Securin.
Identifier: GO:0045842
Synonyms: up regulation of mitotic metaphase/anaphase transition; up-regulation of mitotic metaphase/anaphase transition; upregulation of mitotic metaphase/anaphase transition
Parent terms: is a regulation of mitotic metaphase/anaphase transition; is a positive regulation of mitotic nuclear division; is a positive regulation of mitotic sister chromatid separation; is a positive regulation of mitotic cell cycle phase transition; is a positive regulation of metaphase/anaphase transition of cell cycle
Regulates: positively regulates metaphase/anaphase transition of mitotic cell cycle
Child terms with annotated genes: negative regulation of mitotic spindle assembly checkpoint signaling (2)
